# G6PC

Organism: Homo sapiens
Source: miEAA, NPInter mature

microRNAs (67):
hsa-miR-323a-3p, hsa-miR-548c-3p, hsa-miR-508-3p, hsa-miR-548h-5p, hsa-miR-151a-3p, hsa-miR-193b-3p, hsa-miR-195-3p, hsa-miR-1299, hsa-miR-651-5p, hsa-miR-4299, hsa-miR-623, hsa-miR-4294, hsa-miR-578, hsa-miR-548n, hsa-miR-1226-3p, hsa-miR-548b-3p, hsa-miR-490-3p, hsa-miR-525-3p, hsa-miR-183-3p, hsa-miR-15b-3p, hsa-miR-559, hsa-miR-1197, hsa-miR-3185, hsa-miR-200a-3p, hsa-miR-3125,
hsa-miR-548a-5p, hsa-miR-1321, hsa-miR-548d-3p, hsa-miR-641, hsa-miR-448, hsa-miR-6838-5p, hsa-miR-1304-5p, hsa-miR-15a-3p, hsa-miR-577, hsa-miR-1264, hsa-miR-187-3p, hsa-miR-548j-5p, hsa-miR-520a-3p, hsa-miR-548w, hsa-miR-589-3p, hsa-miR-548i, hsa-miR-922, hsa-miR-485-3p, hsa-miR-526b-3p, hsa-miR-583, hsa-miR-511-5p, hsa-miR-424-3p, hsa-miR-494-3p, hsa-miR-643, hsa-miR-802,
hsa-miR-1297, hsa-miR-26a-2-3p, hsa-miR-497-3p, hsa-miR-194-3p, hsa-miR-205-3p, hsa-miR-3140-3p, hsa-miR-141-3p, hsa-miR-3159, hsa-miR-26b-3p, hsa-miR-4324, hsa-miR-16-1-3p, hsa-miR-550a-5p, hsa-miR-122-3p, hsa-miR-1277-3p, hsa-miR-298, hsa-miR-3160-3p, hsa-miR-4267
